Organism: Homo sapiens
Source: GTRD 20.06 (part 8 of 10)
Method: at least one ChIP-seq meta-cluster of the factor in the promoter, -1000 to +100 bp from the transcription start site

Bound genes, continued:
RPL36P20, ENSG00000273674, ANKRD13C, IGDCC4, ENSG00000279876, WDR97, ZIC3, AL078645.1, ZFHX4-AS1, TENT5A, EXO1, UBE2D1, KMT5A, SLC22A6, WDR77, CEP83-DT, ENSG00000226557, TMEM79, RTL5, IGLV2-23, AC005609.4, ENSG00000254271, SSPOP, STT3A, APOBEC3B,
AC026691.1, GAREM2, MIR550B1, FBLN1, MIR129-2, AC133919.2, PHB2, EMC8, MCTP1, PCNX4, RAD51D, KCNQ1OT1, AC083843.2, PAICS, C1QTNF4, ZNF827, ZNF83, NT5DC2, AP000757.2, ENTPD2, ENSG00000262810, ACTL6A, GPR39, ENSG00000279630, VPS26A,
RANBP17, CIB2, NEMP2-DT, RBBP8P1, PLEKHM3, ZFP28-DT, SWT1, SLC30A6-DT, SHOC1, LOC124904546, LOC105375610, ENSG00000223653, ELF1, RN7SL68P, RBM39P1, UACA, DLD, FOXP2, ULK3, CIB4, LINC01164, ENSG00000264714, AC138932.2, PHC2, PTPRG,
TARDBP, ENSG00000268790, CDH4-AS1, SLC22A23, AL031710.2, ENSG00000164053, GFOD3P, HSD52, HBQ1, ENSG00000225969, AC108058.1, PAPOLB, ENSG00000251151, USP34-DT, VTRNA1-2, PELO, PHF20, AGER, ZNF134, DBR1, ENSG00000258128, ENSG00000254887, ABCC11, NUSAP1, AC011445.2,
NUDT19, MIR3923, SKAP2, WDR35-DT, CRYZL2P, DBN1, ENSG00000260992, ENSG00000236957, THAP7, NKAPP1, GFRA1, ENSG00000226465, GLO1, AL049780.2, MN1, ATP6V1G2, NGRN, RGL2, AL157392.5, IFITM2, DPP9, AL121672.1, SLC1A3-AS1, ENSG00000268510, NUTM1,
THEM5, B3GAT3, AKR1E2, ENSG00000219565, COQ8A, YBX3, AL590787.1, AC005736.2, DANT2, MITF, FASTKD2, PSMB8, PRSS41, TRBV30, ENSG00000255226, ENSG00000268620, AURKC, LOC100422497, ENSG00000215288, KHSRP, UGT3A2, KCNC2, ATF7IP2, CCNF, ENSG00000242151,
BTN2A1, PSMB8-AS1, ENSG00000226558, ENSG00000271086, EGF, RCL1, ERI1, BEST2, NTS, GPD1L, CHMP4A, TSSC4, PEAK1, FBXO27, CPB2-AS1, AL133467.2, DDX19A-DT, ITPR1, SLC51A, ENTPD1, NINJ1, SLC43A1, ENSG00000261595, ADNP, AC012615.1,
LOC124907890, GDF1, NDST3, ENSG00000273340, FAM41C, MIR199A1, RNU6-862P, SLC25A36, ZNF8, KLC4, AL450263.1, PMPCA, MYC, SPP1, DOK1, ALDOA, STYK1, MYO15B, LYPD5, ANKRD36, NAV2-AS4, MELK, MIR7854, LOC124902324, PRDM14,
HEXIM2, NR1I3, CARS2, PHF2, AC138028.5, MBLAC2, PHF10, ENSG00000223436, ENSG00000232065, LINC01990, AC104123.1, MIR4764, ATP5PBP1, LINC03057, BMS1P4, HNRNPA1, SRRD, CFAP46, LOC105372988, LOC105371574, C12orf75, ENSG00000277830, ENSG00000279300, ENSG00000250231, AP005432.1,
ENSG00000234688, CCDC28B, HOXC13, SLC2A6, ENSG00000223612, ENSG00000241907, RHOC, AKNAD1, WDR25, REEP5, ENOX2, MIR4665, HENMT1, KCNK12, MIR3165, TJAP1, STOX2, CENATAC, CACFD1, ENSG00000277324, EMC6, CRIP1, TLDC2, ENSG00000248278, AC117386.2,
CUL1, ZFAND6, RTEL1-TNFRSF6B, AL451042.1, SNORD3J, ENSG00000213604, SNORD92, AC004825.2, EIF5A2, FAAP20, ENSG00000274086, LINC01070, ENSG00000234571, PUDPP3, SLC1A2-AS2, AC005013.1, ENSG00000253913, ENSG00000215838, ENSG00000279459, SLC24A5, ENSG00000251604, TDRD1, FBXO21, MIR200C, RPL35AP3,
PAIP1, ORAI3, MT-TA, ZNF805, LARP4B, AC133106.1, UHRF2, NAALAD2, ENSG00000224579, LHFPL2, ENSG00000235945, LRRC58, DENND6A-DT, MYNN, AL022328.1, ENSG00000226886, ARAP3, SLC28A1, INPP5B, MIF4GD-DT, AC010198.1, GMPPA, PLXNC1-AS1, LOC105370532, SYT9-AS1,
ENSG00000254929, NMNAT1, RNA5SP137, AL139124.1, AC005614.1, LOC124900328, ENSG00000216687, GLOD4, AL136307.1, KIF5A, ENSG00000251309, LINC00954, RTL9, PHKG1, ZNF597, FAM151B, AL139021.1, CNOT12, ENSG00000230289, FANCD2, CCS, AC021678.2, RPL7P28, TM6SF1, SDHAP3,
KRTAP8-1, MLNR, MIR3147, GATC, KPNA4, TMBIM6, MT-CO2, KXD1, NANOS1, SLC44A4, ENSG00000258251, RNU1-148P, RNU6-756P, ENSG00000279992, LINC00847, PCDHGA11, PCED1B-AS1, LOC102724087, ENSG00000216657, SP140L, LINC03002, LINC02831, LOC100422399, IGHVII-22-1, AC126773.3,
NICOL1, ARL4C, NR2E1, ENSG00000265853, AL928921.1, ENSG00000283245, NXPH2, ZNF792, PTGDS, TUBB8P2, LINC01485, SULT4A1, DHRS4L1, PPARGC1B, ENSG00000126861, SLC25A30, SLC10A3, MASTL, RHOBTB2, FIMP1, CENPH, SIPA1L2, HNRNPD, RPL10AP6, AC007861.2,
ENSG00000214999, ARMCX2, NFATC2IP, ENSG00000259786, IGLJCOR18, RN7SKP16, ENSG00000259098, LRIG1, LINC02173, DHRS12, CYP2A7, RANP9, CFAP69, WDFY3, PIK3AP1, RLN3, CXXC5, PRR27, AC009063.3, MXRA8, MED12L, ATG2A, ENSG00000278388, CXCR6, KCNN4,
SETD4, AP002358.1, LRRC20, REX1BD, AL353597.1, SAXO4, KRT8P15, GRM4, DUS4L, SLC30A1, RNA5SP259, SLC6A3, ENSG00000228209, CDIPT, CACUL1, EXTL1, POT1, ANKRD40, AC068418.2, LOC105375747, BCL9, SUN1, TNFSF14, SERPINA6, LOC105373418,
DOCK7, SNX25P1, RICTOR, ENSG00000270917, TMEM243, GSK3B-DT, ANAPC5, RPL21P123, CEBPB, AGK, LOC124903770, JSRP1, DDHD2, CS, MORC4, NACA3P, BCKDHA, TMEM74, ZNF791, RNU4-23P, CSGALNACT1, TRABD-AS1, SLC30A8, INKA1, SMIM15,
LRRC30, LRRC59, SLC61A1, RPL26P4, ENSG00000216523, KHDC4, MRGPRF, ILRUN-AS1, ENPP1, AL035541.1, ZNF559-ZNF177, EPS8L2, CLVS2, TACSTD2, GAB2, C19orf47, TRIM24, MIR5698, KRIT1, AC116351.2, RAET1E-AS1, SEPTIN7P2, FMN1, ENSG00000238266, SNORA1,
MSH2, SNAPC5, FEM1AP2, PLXNB3, CT70, CXXC4, SEMG1, DNAJB5, ZNF775, DGKQ, BASP1-AS1, LNP1, ENSG00000270243, PAQR9-AS1, SEMA3E, AL450344.3, IGF2BP1, VCF1, ARL14EP, RBMS3-AS3, LOC105371079, PDCD6IPP2, FAM117A, ZNF367, NIBAN1,
AC009630.2, LINC00958, ENSG00000274717, HAAO, LINC00327, AL731684.1, MT-ND5, NOC3L, PARL, ZNF787, AC005696.1, DNAJC12, ATP11C, TTC9, RRP15, MSH3, AL691403.2, ENSG00000250222, LOC124900504, XRRA1, ENSG00000280607, BRI3, PI4K2B, ENSG00000259630, ENSG00000273433,
COLEC11, AC018558.2, PLEKHM1P1, AC011840.3, BTBD3, WIZ, DRC7, TTTY14, IGF2BP2, RNF181, CRELD2, UBE4B, LOC101927661, RSAD2, ADGRF1, EIF1AY, AC002398.2, PLCB2, MIR606, RANBP3-DT, SDCBP2-AS1, MIR3939, ENSG00000249013, GALE, ENSG00000185168,
AC124276.1, ENSG00000239528, F11R, MIR3613, IL5, ENSG00000215349, GTF2A2, ENSG00000249986, PCDHA12, ACTR3, SOAT1, TOR1B, DDA1, SNHG8, NANP, F8, LINC01944, JMJD7, KLHDC2, AC009093.2, CCNL1, ENSG00000255533, PLXND1, KPNA2, FKBP1B,
SNORD124, RBM28, ZNF135, GIMAP4, VRK3, AL365356.4, AC242842.1, ENSG00000279692, TINF2, AL160313.1, AC008079.1, AC006116.4, SETP11, TUBB3, LRRC14, BLTP3B, SNUPN, MTDHP4, PTGDR, AC135178.2, RPL36AL, ZGRF1, ENSG00000277867, RPL13P12, LINC01547,
NEAT1, TG, LOC124900561, C6orf118, ELL3, SLC2A8, BTG3-AS1, RASSF1-AS1, P4HTM, AC012485.2, DNAJA4-DT, MRO, MRPS30-DT, ENSG00000261779, GALNT1, ENSG00000228322, LINC02217, ENSG00000270799, MAN2B1, ZFP69, SNORD18B, ENSG00000279841, FZD10, LOC105370941, AL080313.1,
ENSG00000251079, ENSG00000237249, AL360270.3, ENSG00000249599, FAM3C, RNU6-94P, ACTN4, NADK2, RPS10-NUDT3, COPS5, THYN1, ENSG00000259699, ENSG00000257331, CERS4, RPS18P3, AC145124.1, MAN1B1, CLMB, IRX6, DDX3X, ZSCAN16, KEAP1, ENSG00000261804, ZNF655, TANAR,
IRF2BPL, COL21A1, MIR1297, C4orf33, ENSG00000241947, NCMAP, ENSG00000255054, RESP18, EXD2, PANK1, SLC3A2, DENND1C, ENSG00000253691, CEP57, RUNX1T1, AP003392.4, AL589990.1, PANK2, AC018653.3, HMOX2, AL583805.2, CLEC2B, PXDN, MIR6768, SEC14L2,
TMEM170A, ENSG00000259918, ATAT1, Z95114.4, ATP5MC3, SACS, LINC02971, AC011676.4, TPM1, USP2-AS1, STK38L, NAXD-AS1, PRH1, TKT, TMEM160, CHST8, AL135999.3, CIRSR, LAMP1, LOC102723566, ENSG00000270084, RNU6-559P, GATA3, KRTAP1-5, CTSF,
SPACA9, ZNF646, MYH10, ENSG00000251366, ENSG00000264057, AC135050.1, NPAS3, ENSG00000214772, TTYH1, GCNA, RN7SL791P, FRRS1, NHSL2, SMIM12, IGLV3-21, ANKRD13B, POMK, PSG4, ENSG00000234695, PPIL4, CPEB1, ERCC6L2-AS1, SRM, ENSG00000274396, ENSG00000111850,
ZNF32, ZNF580, ZNF451, AC016526.4, FAM174B, LINC00602, DTNA, UNC119B, SFR1, LPA, AC211433.2, ENSG00000228782, RINT1, LINC01494, ENSG00000280143, SLC11A1, ENSG00000282996, LLGL2, LINC01980, RN7SKP235, LOC107985532, ISL1-DT, ZNF554, POLR3H, ENSG00000253428,
ENSG00000255585, FRMD8, RNF39, MRNIP, IL1RAPL2, AL021878.2, ZNF441, RPL13AP19, MPRIP, ASF1B, BANF1, LOC105374524, ITPR3, BATF2, SERPINI1, ATP6V0A2, LOC124902629, TESC, ENSG00000256176, RGS6, NR1H4, ENSG00000259685, RNU6-316P, ENSG00000275688, SNORD88A,
ENSG00000271040, SLC25A11, AL138731.1, MIR3928, ZNF641, ENDOG, MORC3, ADSS2, KLHL27, LINC02366, RPL15, CFP, LOC124902860, ENSG00000267699, CHMP4B, ENSG00000230739, PPT2, CRCP, PCAT19, ITPK1-AS1, TMTC2, DKK3, RNVU1-15, TMEM126A, JPH3,
SHD, TRADD, RUBCNL, CPQ, CAMK2N2, AC087222.1, ERC2, ENSG00000279036, LIMA1, EPB41L1, CYP26A1, ERN2, CEP20, HPGD, TOP3B, ETS1, GPR37L1, TCOF1, Z69706.1, PSMD10, SULT6B1, STRN4, ENSG00000270024, ENSG00000225650, DXO,
MYO5B, ENSG00000274627, IFNL4P1, BGLAP, CEBPA-DT, RNU2-63P, ENSG00000253702, RALGAPA1, LOC100128334, GNMT, AC007563.2, LYSMD1, THAP10, ENSG00000235910, EIF3E, LCTL, MEGF11, SLC35D2, C19orf53, SLC25A1, TMEM156, ENSG00000253126, RPL4, LOC100996437, KCNH7-AS1,
DNAJA2, NHLRC3, CDHR5, EMP2, LOC102724159, ZPBP2, HMG20A, METTL6, NLRP2, SSB, CSNK2A2, LINC02123, ATP5F1B, FAM20C, AC233280.1, DDX27, TMEM147-AS1, ENSG00000226054, ARHGAP30, ENSG00000250159, PPP1R3D, ZNF200, AL035425.2, NBR2, NCDN,
LNX1-AS1, RNF139, RN7SL732P, LRMDA, ENSG00000253379, FBLN7, CLDN10-AS1, NXT1, ZNF18, PTCD3, PTGFRN, LINC02418, MPG, TAF1D, CCDC83, SNORA71E, STRIP1, LINC02028, ENSG00000250474, AC127024.3, GRIK1, NREPP2, MAP2K2, NT5DC1, DNER,
LOC122455340, CDH7, ENSG00000267472, ENSG00000245662, ENSG00000229115, IDUA, RHBDL1, PPP5D1P, RHOXF1P2, AC010632.1, CREB3L2, CAMKMT, LOC100420247, SORBS2, AC008115.2, AC018653.1, CCL25, TMEM185A, TOMM5, TGFB1I1, RBM4, MED23, LINC01254, AC005100.1, HCK,
ENSG00000260455, PSPC1, SFMBT2, DOCK6, DCLK1, RPS6KA1, PLAA, CPS1, EIF2AK1, OXR1, ATP9A, VAMP3, UNC93B1, HTR6, ENSG00000254286, WNK2, DOCK3, KIAA2012, SERP2, TMEM248, LINC02863, BCAR3, ENSG00000232104, RNU6-884P, ENSG00000272869,
NMT1, DLGAP5, ATXN7L2, PDS5A, MALAT1, INSIG1, EHD4, AC004233.3, AC114271.1, KBTBD6, CFL1P1, ABCB9, AC006116.10, ENSG00000215802, B3GNT3, SLC26A11, AC104984.2, ENSG00000279212, RAB1B, ENSG00000238164, MIR4744, MAFG-AS1, PLIN3, ZNF619, PARP15,
RPL7L1, SNX9, ATRAID, MARCHF7, ULBP1, MED25, AC019254.2, AC073050.1, PPP1R14A, MSH6, NEDD1, LINC00540, CILP2, HYKK, AL512770.1, PTBP1, GLT1D1, TRAJ10, ERICH5, LCN10, ENSG00000176124, CRTAM, PKIA, LINC02361, LOC105371062,
ENSG00000274430, AC060765.1, MKRN2OS, ENSG00000233275, ZNF521, PLPP7, RPS29P6, ENSG00000229616, EXOC3L1, AC027307.3, ZDHHC4, AC092667.1, ENSG00000228445, EIF3H, TAF11, CIMAP1D, KIFAP3, AP001107.2, ZSCAN10, A2M-AS1, ENSG00000237980, EHMT1, WBP2NL, POLR2L, DUSP1,
MAP4K2, AGFG2, MEGF8, ENSG00000253320, ENSG00000279161, AC002553.1, POLA1, ENSG00000225808, ENSG00000246095, TMEM80, PSMD9, ENSG00000187536, NFKBID, DLX2, ZNF189, SIGMAR1, GFY, ENSG00000269811, ZCWPW2, HOGA1, NDRG3, DDX3P2, ENSG00000258615, TBC1D14, PUS7,
ENSG00000258626, ENSG00000204860, MCPH1-DT, SNX1, CBX5, IL21R-AS1, ENSG00000223495, SNORA74, ZBTB45, CAMLG, IGLVI-70, ZC3H6, RNU7-70P, ENSG00000259867, MIR5588, AC068205.1, RNU6-323P, SH3TC2-DT, MKRN3, ENSG00000230997, ENSG00000225008, RARRES1, STIM1-AS1, ENSG00000227177, AC009126.1,
TRGV9, SLC41A3-AS1, SLC22A4, ENSG00000235847, FAM174C, SLC31A1, PHF1, DALRD3, CCDC110, NTAN1, IPO7, CYTH3, CSMD1, ANXA2R, STARD3NL, ENSG00000267120, LOC117779438, MICB, RNU6-605P, NPM1, STK31, ENSG00000225011, DRC12, TRAJ41, DNAJC5G,
ENSG00000228506, MRPL33, FANK1-AS1, CYLD, HIST1H3C, MMP11, SDAD1P1, ATP6V1G1, AL035420.3, RTL6, GOLGA1, SCD, AC017104.3, HAPSTR1, FBXW4, ZFAND2B, IFNA13, ZNF696, ST8SIA2, CLASP1, EXOC5, MMD, PCDHGB1, ELAVL4-AS1, MUSTN1,
GSC, GPC5-AS1, LINC01097, CACNB4, RMP64, DYRK1A, DECR1, MED27, DICER1-AS1, PNMA5, RIPPLY3, ENSG00000244479, ENSG00000271119, CAPN10, NEURL1-AS1, RNF157, CCDC192, CLUL1, UNC119, INHBA, AC005837.4, SPRY3, RNASET2, WBP11, VAV3-AS1,
AC006305.1, ALAD, LOC105377543, LINC02168, POPDC3, ENSG00000120341, PNMA1, AL390719.2, MUC15, ENSG00000256826, EIF4E, FMR1-AS1, MEX3B, SOCS2-AS1, NUDC, AC117500.3, CRTAP, RBFOX3, H4C3, ENSG00000234680, KCTD21, NEU3, ZNF382, ENPP7P7, ENSG00000272410,
AP001107.3, ENSG00000237004, PIN1, ENSG00000272916, DHCR7-DT, SH3GL2, C12orf74, RBM14, MTUS1, LINC00964, ENSG00000269038, AP1G1, ASIC2, HOXB8, TNRC6B, MAPK9-DT, TRIM11-AS1, OCIAD1, ARID3A, AC007601.2, CNEP1R1, LRRC8E, NGEF, RPL7AP5, FSD2,
AC110048.2, PACRG-AS1, ITGB3, MYPOP, AP000547.3, MYLK, MBP, GID4, VPS50, ENSG00000229694, DCUN1D1, TRBV6-4, NOVA2, RN7SL16P, RN7SL789P, FBXO8, TIMM44, SDSL, SMARCB1, E2F7, RPL34-DT, SRPX, H2BC13, ZNF628, DENND11,
ENSG00000255947, ENSG00000279068, ENSG00000267384, HCP5, ENSG00000229435, HEXA, ENSG00000254893, ENSG00000235108, PLA2G6, GSX2, RNF227, SNAI3, AC011374.2, CCNY, ENSG00000241622, DYNLL2-DT, LOC124900363, ENSG00000232504, AC023310.4, CUL7, SHISAL2A, RALGAPA2, MTND1P15, C1D, CPSF1P1,
DNAJC16, INTS1, AC026469.1, ENSG00000250860, ORAI2, AGTRAP, AC027277.2, CEP89, ZNF781, LOC105378798, CRX, SWAP70, AURKAIP1, TPPP3, AC091736.1, ZNF583, H2AZ2, TICAM2, MAP3K7, ARG1, ENSG00000184012, THEM4, MIR7156, LOC101926964, AL442071.1,
ZNF75A, ARHGAP44, GAS2, GPRASP1, GPR132, ATXN2-AS, PPBPP2, MREG, ENSG00000227766, SYCP2, SLC7A9, LNCOC1, TACR3, MBNL3, GCKR, PER2, ENSG00000280046, MYZAP, RHBDF1, ENSG00000227660, MORC2-AS1, PTHLH, PLEKHG6, COPZ1, TUBAP10,
TMEM131, BRIP1, CCNA1, LRSAM1, RNMT, ING3, LINC01637, AC096577.1, AC013451.2, NOTCH2NLA, OTUD6B, RASL10B, TMEM130, MSMO1, FAUP4, TSEN2, AC005387.2, ENSG00000277859, ZNF678, KCNB1, HHAT, RNU6-964P, PANK3, ENSG00000259275, PXMP2,
ENSG00000258666, FERMT1, CT75, RWDD3, VPS28, ENSG00000275589, TSC22D1, LINC00486, LUZP1, ENSG00000267174, RPS13, ENSG00000278986, AL133260.2, LOC107985792, ANKRD34C-AS1, ENSG00000273179, LINC03034, LINC01742, ENSG00000216331, CFAP95-DT, LOC105371824, CSGALNACT2-DT, SEC14L6, MYL6, MCCD1,
TST, BTN2A2, CLDN3, DDX47, ENSG00000267648, AC012321.1, ALKBH1, ENSG00000250516, ARHGEF26, SAT1-DT, PPP2R3B, TM6SF2, ADCYAP1, ARLNC1, STMN1, RRP9, SEC31B, LOC124909376, EFCAB12, H2BC15, SRRM1P1, OR6U2P, FAM186B, CRIM1-DT, ENSG00000230564,
BCL11B, NUMA1-AS1, AC092117.1, MIR5680, CDC42BPA, CAGE1, NDUFB6, RAB34, RBMX, ENSG00000213016, EIF2AP3, LINC01143, ENSG00000279119, ENSG00000282827, FHL1P1, QPCTL, RHOBTB3, TLL2, EEF1A1, CLDN14, AC015912.3, CD36, UBAP1, MIEF2, B4GALNT3,
ENSG00000247199, RBBP8NL, ATP2A1-AS1, UTP4, LBP, RNU6-777P, AP000894.4, UCHL3, ENSG00000257635, NAV2-AS5, PPP2R5A, PIP4P1, ENSG00000240869, IFT27, ENSG00000224887, ACTBP12, CT66, GHR, TRIQK, AC130650.1, SRRM5, AIFM2, APOA1, FAT1, ENSG00000268379,
RHOBTB2-AS1, EEIG1, AC004223.2, LINC02249, RHPN1-AS1, DYNC1H1, ENSG00000240063, ENSG00000234207, P2RY2, CIAPIN1, BEST1, AC105935.1, ENSG00000235090, ENSG00000124593, GZF1, SKI, CARMIL3, GJA3, MKRN2, AC022509.3, BLVRB, TRGV3, AC009088.3, UBOX5-AS1, BRINP2,
PGRMC2, KDM5D, PAOX, PAQR5, HNRNPUL2-BSCL2, MIR4258, AKAP17A, KANTR, WDR43, PVRIG, SEZ6L2, ARHGEF37, SEC1P, ZC4H2, IL1B, LOC100505942, SOX2-OT, GSE1, EPS15-AS1, ENSG00000272297, PARD6B, TCF7L1, ENSG00000256742, ENSG00000228111, ENSG00000267268,
GSTA4, ENSG00000236035, AC027243.2, RN7SKP11, AC078795.2, COPRS, FGF8, ENSG00000254482, PPP1R37, DPP4, INSIG2, CLSPN, PDE9A, DCTN6, SULT2B1, INTS15, FPGT, KDM1A, AC010595.1, ENSG00000258017, ENSG00000230438, SNORD27, U2AF1, ENSG00000225392, MGAT4B,
CRPPA, WTAP, C16orf95, ZNF92, RAD1, IKZF5, ZNF652, KLHL20, BYSL, DCLK2, AC093484.2, ARRDC1-AS1, AGPS-DT, AL161772.1, TTPAL, AC008250.2, ENSG00000258082, SCML1, AP001412.1, MIR194-2HG, NHLRC1, SPATA24, FSCN3, ENSG00000277766, NUAK1,
ENSG00000229862, LOC644909, UTP14A, AC087235.2, TOP3A, RPRD1A, IFT172, ENSG00000261793, ENSG00000249673, AC003991.1, LOC124908064, LINC01381, AP000781.1, AC011997.1, LINC02055, GPR137C, ENSG00000277542, CLPP, AL080276.2, ZCCHC14, LOC102723896, SLC1A7, PCDHGB9P, LINC03048, ADORA3,
BSN, ENSG00000256073, CBR4, VXN, ENSG00000187534, RPP25L, NCR3LG1, MIR6863, MRM1, KIFBP, ENSG00000237716, ENSG00000251298, RN7SL121P, AC091062.1, AL353803.5, FGA, KDM4D, DSTYK, CD2AP, SNAPC3, ENSG00000224082, ZFP14, ADA2, SLC25A25, TRAJ12,
ENSG00000249798, RPL11, EMC3, ENSG00000267282, SLC30A4, PSMA4, FREM1, PLEK, MYCN, LOC105372295, AC017100.1, TAFA4, ITPKA, MRPL20-AS1, ENSG00000251249, FLRT2-AS1, MOXD1, GAPDHS, GHRHR, ATXN7L3P1, ENSG00000267321, NRXN1, GLI4, LINC01697, CYP4A22,
PTPRD-DT, BDP1, ZNF547, HS6ST2, GABARAPL2, CPSF1, OTUD3, RRAS, CHRM3-AS1, ENSG00000273084, NIPAL2, RNVU1-31, RING1, CSF2RA, LINC02506, SKOR1, CMKLR1, IBTK, ENSG00000248740, EDA, ZDHHC20, SYF2P2, AL358472.3, FAM111B, SACK1H,
HOXC11, ENSG00000270706, EME2, DCPS, ENSG00000255432, HOXA11-AS, ENSG00000260742, TTC39A, MRPL39, CDC42BPG, RPSAP65, RPL35, ENSG00000260281, NSUN7, SDHAP2, MIPEPP3, CWC22, TRIP12, KIFC3, ENSG00000275689, ENSG00000267764, GABRQ, ENSG00000228020, SLC26A1, COL6A4P1,
ELN-AS1, CENPS-CORT, TEX101, RIC3-DT, RND3, SERTAD3, RAB3C, RPL8, SEC62, RPL15P17, ZNF274, ENSG00000259953, UBE2L6, SPSB4, GOLM1, ITGB3BP, ENSG00000200243, ENSG00000231082, LINC03052, RERGL, AGAP1-IT1, AL132857.1, ENSG00000280242, ENSG00000264093, INTS6,
CSAD, SCHIP1, ENSG00000234352, BSPRY, ENSG00000280023, CD52, LRRK2, ENSG00000215790, AL157888.1, TCF7L1-IT1, ENSG00000256943, AGFG1, CLN8-AS1, TMEM161A, CAPN2, ENSG00000250282, ROBO1, TMEM50A, ENSG00000279444, ENSG00000233806, GP6, GNG5B, GUCY1B1, HARBI1, ADSL,
LOC124904631, F10, XXYLT1-AS1, ENSG00000248751, ENSG00000203546, PSAT1, FGD5P1, TMEM208, ENSG00000280262, TICAM1, SLC25A32, RAET1E, MIR99AHG, TBC1D15, CASP4, ENSG00000243352, EPHA8, AC090260.1, CTTNBP2, AC100791.2, ADORA1, NTAQ1, VPS53, PDIA5, PCGF5,
RPL23AP79, PLA2G2E, AC018761.4, RNU6-1327P, IGLV3-7, FCN2, ENSG00000270708, ENSG00000225398, TARM1, ENSG00000255169, KIF25, AJAP1, RPS6P21, INHA, ARHGAP9, SNAPC1, FNBP4, LAMA1, SELENOO, LIPC, CCDC149, ENSG00000282381, LINC01036, BRD3OS, LRRC9,
ENSG00000238290, TSPAN3, FAHD2B, ECI1, ARHGAP19-SLIT1, IDS, CALCOCO2, TMEM87A, CHST3, LYZ, ATXN7, SUGT1-DT, MRGPRG-AS1, ENSG00000228327, CTC1, CHIC1, ENSG00000231569, LNX1-AS2, RGS19, FAM120AOS, GYG1, SNORA53, AC093423.2, IFT81, AC021188.1,
ENSG00000168852, STMND1, ENSG00000279446, AC120114.2, PRCC, SLC36A1, ENSG00000280247, ENSG00000248235, PNMA8C, SLC22A16, APLP2, LPCAT2, UEVLD, AC233266.2, CEP15, ENSG00000218672, SGSM3, YIPF7, ENSG00000280233, KRTAP29-1, LINC00680, NOP9, BNIPL, ZFP3, RPLP0,
C3orf62, AC064807.3, LRRC70, VBP1, NPAT, RPS4XP16, EDC3, PARD3, SLC25A53, SMLR1, ENSG00000265008, PEX7, AC080078.1, LYPD3, ZNF383, CAST, UFD1, KLF9, AF111167.1, CECR3, RPS15AP29, EIF4H, RPS3AP25, RRS1, SEPTIN7P6,
TAF12, PTPN4, KCNA1, STOML2, TTC27, SEC24D, AC090607.5, ENSG00000279852, ELANE, ENSG00000223741, PEBP1, DRAP1, ACBD7, MIR5093, PRKCSH, PHIP, SH3RF3, AC114781.2, ZNF33A, ADAMTS6, IRF6, GIHCG, VTI1A, ENSG00000237008, PDCD6IP,
SAMD5, AL359878.1, PHF19, ZNF287, ST6GAL1, LINC02609, C5orf52, EBLN3P, E2F1, UGT2B7, MACROD2, GPX4, BCRP8, SLC20A2, TIGAR, ARRDC5, SRGAP3, PARP10, MATK, LINC01115, KCTD15, ENSG00000279617, AC007114.2, USP19, RNU1-23P,
SELENOV, KCNIP2-AS1, PTP4A1, RPL23AP82, ACTN2, ARHGAP17, MYH7B, NETO1, ATP1B1, AC103808.3, LINC02613, IL18BP, XKR4, RPS6, ENSG00000266933, LINC02008, TBC1D23, GNPDA1, ENSG00000249047, SBDS, ENSG00000260031, ENSG00000270993, MOCS3, HUWE1, AC090844.2,
RN7SKP59, ENSG00000279413, RNU6-2, TAF15, ZNF839, WASHC4, CABP1, CD302, HECA, MIR4259, ZFP36L1, KANSL1L, TSPYL4, CFAP97D2, ENSG00000248993, RNU5F-4P, PARVB, SLCO4C1, DDRGK1, CD226, PRKCQ, COX7A1, LINC02130, AC144450.1, BRD9P1,
ENSG00000264458, WWC2-AS2, POLR1E, HOXA10, HOXB-AS1, ENSG00000253633, NACA, ENSG00000242267, AC068724.1, ENSG00000217783, ATP5F1D, SNORD104, ENSG00000254854, FPGT-TNNI3K, ENSG00000267047, ANXA11, SALL1, ENSG00000248334, ENSG00000250103, ENSG00000266304, AC005393.1, CEP135, CCDC162P, MIR3170, SKIC8,
ENSG00000259348, AL590483.2, IRS2, PAX9, MIR4685, TRIO, PWWP2B, ERMP1, TMPO, ENSG00000234518, AC020765.2, SAP30L-AS1, ENSG00000249209, AL513211.1, SH3KBP1, CDK8, FECH, ENSG00000213778, EOMES, ALG1L9P, STAM2, MOGAT2, AC011474.2, FARP2, HISLA,
SLC13A5, YEATS4, AP002856.2, STUB1-DT, SAFB, GJB3, TM2D2, KY, ENSG00000230121, SSC5D, SYNPO, PI4KB, ARPIN-AP3S2, CHRM3, AP002770.1, PBX1-AS1, ENSG00000255293, HSD11B2, ENSG00000261810, RAB30, SHH, TXNDC11, GPRC5A, STK4-DT, ENSG00000212743,
FOSL2-AS1, HOXC9, ZNF37BP, SLC7A5, COQ7-DT, TXNRD2, ENSG00000235298, ENSG00000188828, RELT, SLC22A25, ENSG00000145979, MAP2K1, PCBP4, AC024651.2, MAF1, TOP2B, SEC61G-DT, ZNF433-AS1, ADAP1, DLG2, HPS4, SYT2, ENSG00000255401, SMIM45, MAPK15,
SYNC, DAPK3, TIMM17B, HMGN1P6, ENSG00000236861, RPRM, CCDC30, NAXE, CSAG4, ENSG00000206120, LINC02053, AC007493.2, ATAD1, SLC36A2, MBOAT7, EML2, REV3L, RRN3P1, ZNF710, CAP1P2, GCA, TNRC18, AL122125.1, ENSG00000213332, GLIS1,
CST3, OVCA2, DBX2, MAGI2-AS3, PPIAP68, DGUOK-AS1, TPRKB, PRXL2B, SLC38A9, MAGEA4, NCSTN, SLC35G1, ADISSP, PPP6R3, EIF2AK3-DT, WNT10B, AC003965.2, LINC02774, ETV2, SEPTIN2, ENSG00000279641, PLOD3, SCGB2A1, UNC5A, UGT2B4,
FBXO33, ENSG00000250354, CCDC62, HIGD1A, ZNF557, ENSG00000248092, ENSG00000234811, BCO2, ALDH1A1, ENSG00000276685, PLEKHA6, H4C8, AL135905.1, RAD52, ENSG00000255921, CC2D1A, LINC02815, ADAM22, SNRPA1-DT, SLC5A4-AS1, MARCHF4, ENSG00000222439, TUBA1A, CDC5L, ENSG00000259288,
LOC105370791, KCNAB1, PATL2, ENSG00000257564, ARID4A, SPTSSA, PBK, LOC100418723, BOLA2P3, ENSG00000251284, ENSG00000268804, LOC100419318, SPMIP4, PPP1R3G, ENSG00000212051, SMC3, AC008549.2, CASP8, POLR1G, ALLC, ZIC1, ATP8A1, RASA3, ENSG00000266865, SCAMP1,
ENSG00000255339, RAB4A-AS1, HMGN5, ENSG00000274500, ULK2, CFL2, ENSG00000237193, MIR6842, ENSG00000271949, ENSG00000249071, B3GALT6, TAF13, ZNF354B, PHLDB3, APEX2, ENSG00000251131, ENSG00000261635, PRXL2C, SLC23A3, KCTD9, ENSG00000270745, SNORA80D, ILKAP, KIF5B, AC017083.1,
NOL12, UXT-AS1, ENSG00000273721, PRSS36, AAK1, DSCR4, FKTN-AS1, CACNA2D4, WEE1, ENSG00000272884, ZC3H18, DHRS4L2, C2, TRAPPC6A, MTRF1L, LOC780529, IFNB1, PRSS27, HOXB7, ENSG00000263551, MECOM, CREBBP, LOC105375635, CALR3, ENSG00000232909,
TPT1, ENSG00000227160, TRMT10B, AP001476.1, ENSG00000258048, ENSG00000240040, ENSG00000272135, CELSR2, USB1, MIR3153, SRP72, HCFC2, FAR2P3, MIR4257, TMC7, SEMA6A, ZUP1, CABLES2, MAP3K9, ERMAP, LINC01287, UMAD1, LINC01607, COPZ2, RAB13,
AC073389.1, MIR132, ARHGAP36, GYPA, MIR3667HG, ZSWIM3, LINC02424, IGF1R, ZNG1F, KRTAP10-9, LINC00933, LOC401957, COQ3, TMEM252, PTGER4, AC013731.1, MRPL57, CDC20-DT, ENSG00000205682, RN7SL738P, PHOX2A, RNU6-1039P, CACNA2D2, P2RX6, AL451085.1,
ENSG00000238045, APOA5, AC100778.1, AC244517.11, PRPF8, EEF1A1P45, HSD3B7, SMAD5, WDR93, ENDOD1, TBC1D17, PSMD14-DT, RNU6-1305P, TLR3, EID3, FAM81A, HUNK, ENSG00000217801, ENSG00000267228, CD27, ZNF266, ENSG00000250061, NDUFS6, SERPINA3, ENSG00000228860,
KIZ, UBE2Q2P7, GUSBP5, SEC24B, ENSG00000230953, RIPK4, ENSG00000232202, AL137802.2, SUN3, TBX6, TSG101, LINC03011, ENSG00000276496, ENSG00000224277, TIMP1, CA3, AC090398.1, ENSG00000233644, WDR3, ECEL1, FXYD6, ACSL3, LOC100132669, ENSG00000176289, CLMP,
DRAM1, YPEL1, AC114730.1, TREH, PGC, TEX26-AS1, ENSG00000230992, ZNF292, C17orf107, U2AF2, GRSF1, MIR885, PCK2, ENSG00000249746, RBPMS-AS1, PSKH1, WFDC21P, PLA2G4E-AS1, ENSG00000213126, CNPY1, NRBP1, AC061961.1, UNC93B6, XKR6, PHF14,
WFDC8, TPMT, ENSG00000230457, ENSG00000242154, LOC283038, AC010761.5, LINC01133, EPPK1, ALG12, RNU6-554P, TRIM68, SLC9A5, SDCBP, PARP1, FLT3LG, AC010913.1, H2AC11, ENSG00000259228, ZNF286A, ENSG00000268400, PCA3, BRAT1, SPIC, ZNF34, ENSG00000226781,
WDR5, LOC105369147, CHEK2, POU3F1, IQGAP2, CYYR1, STARD13, AC003102.1, ENSG00000176998, ATP2B1-AS1, ALOX5AP, LOC124900516, FP325332.1, PRR18, PFPLP, YBEY, ENSG00000232265, FRMD6, TRAPPC10, SDHB, ENSG00000279599, PLAGL1, BRCA2, ZNF702P, ABT1,
AC015802.5, TUFT1, AL110292.1, ENSG00000246627, HEXIM1, TRPS1, FO704657.1, C1GALT1C1L, ENSG00000268149, CYP7A1, COBLL1, ENSG00000223473, ENSG00000264058, PINLYP, ENSG00000237833, SPAG5, C1orf21, EEF1A1P23, CD99P1, LRRC4B, FCHSD2, AL445471.2, SEMA6C, MPDZ, ETAA1,
MSANTD1, RAB7A, MCM2, CEACAM19, ENSG00000225720, TRPM1, UTP6, ENSG00000259217, EXOC1, LOC389602, RASSF8-AS1, RPL7P10, CFAP91, OBSL1, ENSG00000236617, ITIH3, BICDL2, ABCA9-AS1, RABEPK, AC131934.1, C6orf58, AC004597.1, SNED1, RNU6-313P, WDR70,
TTLL7-IT1, RBM10, AC109809.1, AL031773.1, ENSG00000269721, UBXN2A, COPS4, ENSG00000224093, OGT, ENSG00000181222, ESPN, AC068898.1, AP001180.2, AC048341.2, TRIM65, NOS1, CA12, ENSG00000225905, AC092431.1, OSBPL9, XPO6, TLNRD1, SNRPE, SLC38A3, AL354984.2,
TUT1, PERP, PAIP2, AMT, AC099398.1, CHADL, GADL1, PIBF1, TENT4A, BLOC1S6, ENSG00000266904, CANX, ADARB1, MIR1470, ATP2B1, SYT10, RPS7P3, SOX6, AC005332.1, PYCR2, TAF5L, AC093911.1, MEFV, RNU2-49P, ENSG00000184188,
PCDHB18P, FRG1FP, AP002856.3, LOC101927702, UBE2J1, ENSG00000118990, ANXA10, AC092810.3, SAR1B, EHD2, ANKRD13C-DT, EPRS1, IL1RN, ENSG00000237934, MAPK10, AVPR1B, CKAP2, RNU2-23P, LINC01356, TSPOAP1-AS1, CPA5, LOC100421173, AL356017.1, GRIN1, FAM171A2,
ENSG00000236269, PTPN3, AL450426.1, ZNF550, GABRG2, LOC124904710, LURAP1L, ENSG00000224080, EDC4, AGGF1P9, ENSG00000232203, AL662791.1, EPM2AIP1, ENSG00000279705, ABTB1, CYP4X1, RNU6-387P, FOXD1, FARS2-AS1, IGSF11-AS1, AK2, KRTAP12-4, GORASP1, MIR17HG, GOLGB1,
COMMD4, SV2C, CLDN9, DEPDC4, ENSG00000264538, ZNF624, RN7SL443P, RNF187, ENSG00000235647, ENSG00000248702, WDR36, RBM12B-AS1, LOC100506869, ARK2C, ENSG00000224476, UBAP2L, NAGA, ENSG00000225259, ENSG00000249257, NT5C3B, GUK1, ENSG00000262801, NRG3, ETFBKMT, RBM6,
TRIM28, LINC02325, ZFPL1, LDHB, SCARF2, ENSG00000260669, ENSG00000234076, CATSPERD, CENPVL3, CTF2P, LINC02710, CHKA, HSPE1, NRDE2, ENSG00000182257, TSNAX, FOXC2, AC010976.1, TUBB2BP1, ELAVL2, FAF2, LINC03013, MIR155HG, ENSG00000259434, ENSG00000232096,
ANGEL1, PAQR8, ENSG00000233410, KRT80, RILP, FLT1, SHROOM1, RRBP1, ENSG00000237643, MIR4692, PNP, REXO4, RAB31, RGS14, AVPI1, IRX2, AC010907.2, HMGN1, BCL11A, MAGIX, AMBP, ENSG00000261067, FOLH1, AC108448.1, WDR54,
TM9SF4, LOC105274304, RAB10, IGFBP4, ACTA1, CD99L2, PGAM2, C17orf113, CENPK, AC023034.1, NPIPB2, GOLGA7B, ZBTB26, DMGDH, SLC39A13, PPP1R15A, NT5C3A, AL162713.1, TAX1BP1, TMEM246-AS1, PHYHIP, ENSG00000235010, ENSG00000259522, FOXJ1, KLHL14,
TXNL4B, AGO3, PTPRZ1, IPMK, AL356652.1, RPL21P23, OTX2, TPH2, PRKACB, PATL1-DT, DFFA, RUNX3, ENSG00000213783, SLC13A4, GSTM4, HOXA6, ENSG00000258168, CLUH, ENSG00000264668, C9orf163, ENSG00000280266, ENSG00000256276, ENSG00000259734, DHX33, FARSB,
PRR29, PCGF3, CGGBP1, DAGLA, ENSG00000259316, ENSG00000230658, SLC41A1, ARID5A, AC011495.3, AC108868.2, PCDHGB3, TMEM18-DT, DLGAP4-AS1, PRAME-AS, LY9, VPS37C, TTC33, AL049840.5, PPIE, ENSG00000196826, LINC02982, ENSG00000280312, AC008878.4, SPIN4, ENSG00000214265,
FKBP15, ARHGAP19, ACTR3C, AC009570.1, MIR6853, SNTG1, BAX, PCGF3-AS2, RASAL1, SLC12A8, ENSG00000259195, FBXL8, ENSG00000226968, THAP12P8, IGKC, PLK1, DDN-AS1, ENSG00000279009, ATP1A2, WDFY3-AS2, TPST1, RN7SKP12, SMG1P5, SNORD14D, PIGO-AS1,
TRBJ2-2, VRK2, CHST13, CAPSL, USP38, MIR766, AL117378.1, KCTD6, ENSG00000225487, NSMCE3, SAMD14, SLEAR, RANBP3L, FTCDNL1, ENSG00000276678, AL031123.2, RNU6-289P, ACTA2, NUP35, ENSG00000280160, SLC29A2, LINC01117, CLOCK, NOMO3, LINC01003,
RAPSN, ENSG00000258674, SCG5-AS1, BX119904.2, AQP10, ARTN, AMDHD2, NKPD1, RAB9A, ENSG00000213148, ENSG00000251680, EGFLAM, LST1, ENSG00000248626, ITPR2, AC090206.1, ENSG00000251279, ENSG00000270876, DYNLL1, ADCY8, GMPR2, DNAJC1, FREM2, RPL23P8, AC113608.2

Factor: YY1 (YY1 transcription factor)
